Set: PMC6977700-aging-12-102667-s006..xlsx-Sheet1-The Identified 941 Dysregulated LmiRM-CTs In MI Using Traditional Method MITF
Species: Homo sapiens
Database: Enrichr library Rummagene transcription factors
Study: PMC6977700
Set type: gene sets mined from supplementary tables of open-access papers
Resource: https://rummagene.com/

Genes (428):
ABCF2 ABCF2-H2BK1 ABL1 ACBD5 ACTA1 AGFG2 AGO1 AGO2 AHCTF1 AK3 AKAP17A AKAP17BP AKR1A1 AKT1 AKT2 ALMS1 AMD1 ANKFY1 ANKRD40 ANKS1A ANP32E AP1S1 APEX2 APPL1 ARHGEF6
ARID3A ARL6IP4 ARPP19 ARRDC1 ASB1 ASCC3 ASXL2 ATE1 ATG9A ATP8B1 ATXN2L BAG5 BAP1 BCL9 BIRC8 BRI3BP BRPF3 BTBD9 BTF3L4 C1RL C2CD2 CALU CARM1 CBFB CBR1
CCDC186 CCND3 CCNG1 CCNT2 CDC25B CDC37 CDC73 CDK16 CDKN1B CDV3 CEP170B CEP72 CHD1 CHIC2 CIAO2A CIAPIN1 CIZ1 CNNM4 CNOT2 CNPPD1 COPB1 COPS2 COX17 COX6A1 CREBZF
CRY2 CS CSF1 CTTNBP2NL CUEDC2 CUL3 CYLD DAGLB DDX6 DESI1 DHTKD1 DHX9 DNAJC10 DNAJC28 DNASE2 DNMT1 DPF2 DPM2 DPP8 DSN1 DUSP18 DVL3 DYRK1B ECHDC1 ECSIT
EDC3 EFHD2 EIF1AD EIF4A2 EIF4G2 ELF4 EP300 EPS15L1 ERGIC2 ESYT1 FAM193A FAM217B FAM219B FAM222B FAM43A FASN FBXL18 FIBP FICD FKBP8 FNDC3A FOXJ2 G2E3 GAB2 GAB4
GABPB1 GAK GANAB GBA2 GGA3 GGPS1 GIGYF1 GOLGA4 GPS1 GRIK3 GRK6 GRPEL2 GTF2E1 GUCD1 GYS1 H6PD HAUS6 HBP1 HBS1L HDAC10 HDGF HECTD3 HEXIM1 HMGA2 HMGB1
HNRNPDL HNRNPU HSPA1B ICA1L IKBKB IKZF4 IL6R INPPL1 IP6K1 IPO8 IPO9 IPPK IQSEC1 IRAK1 IRF2BP2 ISCA1 ITGA3 KCNK6 KCTD21 KDELR1 KIAA0930 KIAA1143 KLHL42 KMT2D KRABD5
LARP1 LASP1 LBR LIMD2 LIMK1 LMBR1L LRRC58 LSM6 LZIC MAP2K7 MAP3K14 MARK2 MAT2A MAT2B MAVS MBD5 MDC1 MDM4 MED15 MED16 MFSD2A MGAT4A MIB1 MIDEAS MIDN
MINK1 MKNK2 MLEC MLXIP MMS22L MNT MOB1A MOB4 MT-CO1 MT-CO2 MTA1 MTHFR MTOR MYADM MYO18A MYO1C NACC1 NAP1L1 NCKIPSD NCOR2 NFATC1 NIPBL NKIRAS2 NOC3L NOD2
NONO NOTCH1 NPM3 NRBP1 NUCB2 NUCKS1 NUCLEOLIN OPA3 OSCAR PATZ1 PBX2 PCGF1 PCYOX1L PDAP1 PDE12 PDS5A PDZD8 PEDS1 PEDS1-UBE2V1 PFKFB2 PGAM1 PGAM4 PHC3 PHF12 PIGO
PIGS PIK3C2B PISD PLAGL2 PLD3 PLEKHO2 PLXNB2 PLXND1 PNPO POLL POLM POLR3D POM121 POM121B POM121C PPIL3 PPIL4 PPP1CC PPP1R10 PPP2R1A PRIM2 PRKAB2 PRKAG1 PTAFR PTAR1
PTBP1 PTPN6 PVR R3HDM4 RAB11B RAB3GAP2 RAB40C RAB5B RABL2A RABL2B RALGPS2 RALY RANBP6 RARG RASSF1 RBM12B RBM34 RBM41 RHBDF2 RIMOC1 RIOK2 RNF40 RNF44 RNMT RO60
RPAP1 RPRD2 RPS6KA1 RPS6KA4 RREB1 RRP15 RTCA RUNX1 RUNX2 SEC24A SEMA4D SERBP1 SET SETD1B SETDB1 SETSIP SF3A1 SF3B3 SFT2D3 SH3GL1 SH3GLB1 SHOC2 SKI SLC25A12 SLC25A24
SLC25A32 SLC25A44 SLC29A1 SLC30A7 SLC35B4 SLC38A7 SLC5A6 SLC6A6 SMARCA4 SMARCAD1 SMN1 SMN2 SNRPE SOCS7 SP100 SPACDR SPCS3 SPECC1 SPIN1 SRCAP ST13 ST13P4 ST13P5 STAMBP STARD8
STK11IP STK25 STK4 STRN3 SUDS3 SUMO2 SUOX SUPT16H SYF2 TACO1 TAF9 TANGO2 TBC1D13 TBC1D15 TBC1D9B TBL3 TGFBR2 TIMM10 TIRAP TJAP1 TLN1 TMF1 TNF TNRC6A TNRC6B
TP53 TRAPPC14 TRIP12 TRPC4AP TSC2 TSEN15 TSN TTC4 UBA1 UBA3 UBE2M UBE2O UBXN6 ULK1 UNC13D USP15 USP45 USP47 UTRN WDR13 WDR33 WWP2 XIAP YAE1 YIPF4
YTHDC1 YTHDF1 YWHAZ YY1 ZBTB18 ZBTB20 ZBTB4 ZBTB7A ZC3H18 ZER1 ZFP36L1 ZFP36L2 ZNF107 ZNF208 ZNF251 ZNF429 ZNF526 ZNF629 ZNF644 ZNF687 ZNF689 ZNF729 ZNF746 ZNF880 ZNF91
ZNF99 ZNRF2 ZSWIM3
